Organism: Xenopus laevis
Source: Gene Ontology annotations
Aspect: biological process
Evidence codes: ISA sequence alignment

Genes annotated directly (1):
- fkbp1a.L (FKBP prolyl isomerase 1A L homeolog): acts upstream of or within, ISA PMID:11341768

GO term: protein peptidyl-prolyl isomerization
The modification of a protein by cis-trans isomerization of a proline residue.
Identifier: GO:0000413
Synonyms: protein proline isomerization
Parent terms: is a peptidyl-proline modification
